Organism: Homo sapiens
Source: Harmonizome dataset GO Biological Process Annotations 2015
Set type: biological process

Genes (47):
- ACVRL1 (activin A receptor like type 1)
- AGTR2 (angiotensin II receptor type 2)
- ANGPT2 (angiopoietin 2)
- ANGPT4 (angiopoietin 4)
- APOE (apolipoprotein E)
- APOH (apolipoprotein H)
- BMP10 (bone morphogenetic protein 10)
- CSNK2B (casein kinase 2 beta)
- CXCL13 (C-X-C motif chemokine ligand 13)
- DAB2IP (DAB2 interacting protein)
- DLL4 (delta like canonical Notch ligand 4)
- EVL (Enah/Vasp-like)
- FGF2 (fibroblast growth factor 2)
- GDF2 (growth differentiation factor 2)
- HDAC5 (histone deacetylase 5)
- HMGB1 (high mobility group box 1)
- HRG (histidine rich glycoprotein)
- IL4 (interleukin 4)
- ITGB1BP1 (integrin subunit beta 1 binding protein 1)
- KLF4 (KLF transcription factor 4)
- KRIT1 (KRIT1 ankyrin repeat containing)
- MAP2K5 (mitogen-activated protein kinase kinase 5)
- MARVELD3 (MARVEL domain containing 3)
- MCC (MCC regulator of Wnt signaling pathway)
- MMRN2 (multimerin 2)
- NOTCH1 (notch receptor 1)
- NR2F2 (nuclear receptor subfamily 2 group F member 2)
- PBLD (phenazine biosynthesis like protein domain containing)
- PDCD10 (programmed cell death 10)
- PFN2 (profilin 2)
- PTPN23 (protein tyrosine phosphatase non-receptor type 23)
- PTPRG (protein tyrosine phosphatase receptor type G)
- PTPRM (protein tyrosine phosphatase receptor type M)
- PTPRR (protein tyrosine phosphatase receptor type R)
- RGCC (regulator of cell cycle)
- SEMA3A (semaphorin 3A)
- SERPINF1 (serpin family F member 1)
- SLIT2 (slit guidance ligand 2)
- SP100 (SP100 nuclear body protein)
- STC1 (stanniocalcin 1)
- STRAP (serine/threonine kinase receptor associated protein)
- SVBP (small vasohibin binding protein)
- TACSTD2 (tumor associated calcium signal transducer 2)
- TGFB1 (transforming growth factor beta 1)
- TGFBR3 (transforming growth factor beta receptor 3)
- THBS1 (thrombospondin 1)
- VASH1 (vasohibin 1)

Gene set: negative regulation of epithelial cell migration
Any process that stops, prevents, or reduces the frequency, rate or extent of epithelial cell migration. (Gene Ontology, GO_0010633)
Link: http://amigo.geneontology.org/amigo/term/GO:0010633
